Organism: Homo sapiens
Source: ChEA3 tissue library, muscle
Content: genes co-expressed with the factor in samples of this tissue

Co-expressed genes (300):
DCP2, ZBTB34, PHIP, RSBN1, ARHGAP5, ATAD2B, TNKS, PDS5B, POU2F1, SENP7, ZNF292, RLF, ZMYM2, RFX3, FAM135A, DUSP16, BRWD1, LCORL, LRP6, ZNF644, HELZ, ARID2, LIFR, CHD7, CNOT6L,
DICER1, ZFYVE16, MYO9A, MKLN1, SMAD4, CTDSPL2, KAT6A, DDX6, MGA, TET2, MBTD1, ACVR2B, SENP6, NIPBL, NSD1, MORC3, PPP6R3, BRAF, VPS54, NCOA2, MAP3K1, SP1, CHD9, PHF3, RICTOR,
SETD2, N4BP2, CDK13, RNF19A, RBM12B, PTBP2, WDR33, ALMS1, DENND4C, DYRK1A, ZC3H11A, MED13L, MIER3, ZBTB37, NHLRC2, GPBP1, UBXN7, NR2C2, TUT4, PIKFYVE, USP34, CNOT1, LATS1, LCOR, EPB41L5,
DMXL1, ZNF678, ZNF704, LEMD3, TCF4, KMT5B, GNA13, ANKRD17, MIB1, HMBOX1, ZNF148, RNF217, ZNF451, CEP192, LMBR1, ZNF606, CCNT2, MON2, LIG3, HIPK3, BPTF, ZNF516, ZNF254, PPP1R9A, CEP97,
ELF2, MARCHF6, SCAF11, ATF7IP, BRWD3, UBR5, DENND6A, SCAF8, BMPR1A, NCOA1, PANK3, NAA25, ARL5B, ZDHHC17, LRBA, ZNF264, HEATR5B, BIRC6, TMEM170A, USP37, LTN1, ZNF24, SMAD5, NSD3, GAPVD1,
TTBK2, RALGAPA1, TET1, LRIG2, CELF1, MAP3K2, EMSY, YOD1, CEP85L, SIN3A, SFMBT2, MLLT10, ZNF84, ARIH1, ZNF460, MED13, NF1, ZDBF2, MAGI3, ATF2, ATRX, CSRNP3, SUDS3, SYDE2, PLCE1,
TRIM33, GARRE1, PBRM1, ZNF638, KMT2E, DCAF16, VPS8, RSBN1L, DENND11, CACUL1, QSER1, NUFIP2, PARD3, KLHL28, TRAF6, UBN2, NBEA, MTR, PIAS1, ITCH, QKI, MPHOSPH9, PHC3, ZFP30, PUM2,
NFIB, RBM15, BDP1, STAG1, SEMA6A, KMT2C, CEP95, AGO3, LNPEP, IREB2, HECA, FAM117B, ATE1, DYRK2, ZBED6, LNPK, DOP1A, SCAPER, CRYBG3, HECTD4, KIAA1958, HACE1, KDM5A, ERCC6L2, KANSL1L,
ZNF12, LARP1B, SP3, ZNF507, GARNL3, STOX2, ETNK1, ANO6, ZNF805, TLK2, ZNF652, BAZ2B, RBM26, AFDN, ZDHHC21, BTBD7, ZNF770, CCNT1, RBAK, RC3H1, INO80D, RAPGEF6, WDFY3, CENPC, ANKRD36C,
CPEB4, HOOK3, JMY, ARFGEF1, PIAS2, MDM4, GPATCH2L, PCF11, BARD1, ZBTB11, NPAT, SPAST, OTULIN, NAA16, KANSL1, KMT2A, CPLANE1, HIPK1, RNF169, BLTP1, XIAP, PUM1, KDM3A, ARRDC3, PPP4R2,
SCAI, PJA2, FAT4, LARP4, SF3B1, INTS2, SPICE1, CASD1, TBL1XR1, ZNF197, ELK4, PCM1, RAPGEF2, ZBTB5, PPP1R15B, ANKRD36, THSD7A, MARCHF7, ARHGEF12, WAPL, MSL2, STRN, FAM13A, RP11-213G2.3, ZNF510,
CEP57, GDAP2, AFF4, ANKHD1, ZNF776, KDM7A, STRN3, IRF2BP2, BRD10, SPG11, PLXDC2, PTAR1, RSF1, SEC24B, PCNX1, CPSF6, SP4, NRIP1, ZNF141, TRAPPC8, CHD6, PAPOLG, RC3H2, MED12L, PDE4D

Transcription factor: ZBTB10 (zinc finger and BTB domain containing 10)
